# GRHL2 (grainyhead like transcription factor 2) (part 2 of 4)

Organism: Homo sapiens
Source: UniBind robust binding sites
Method: ChIP-seq peaks with a well-placed motif match, within 1000 bases of a transcription start site; from most of the collection's experiments

Genes with a site, most supported first, continued:
AC010271.2 BLVRB SPTBN4 SHKBP1 CIC ZNF428 KCNN4 ZNF284 CEACAM16-AS1 ERCC1 EML2 QPCTL IGFL1 AC006262.3 ODAD1 RRAS AKT1S1 IL4I1 KCNC3 KLK12 CTU1 LOC137778871 ZNF83 LOC122539214 ZNF600
ENSG00000291131 TMEM238 ZSCAN5A ZNF749 RPS5 MIR4754 ZNF324B TRIM28 RN7SL525P FAM110C ENSG00000236790 ADAM17 ENSG00000271855 HPCAL1 SLC66A3 AC012456.2 LAPTM4A ENSG00000223734 RAB10 SELENOI CAPN13 GALNT14 STRN DHX57 MORN2
SOS1 MTA3 LINC01819 AC010883.3 AC010883.1 TTC7A CALM2 MSH6 PPP1R21 ENSG00000272663 PSME4 ACYP2 EML6 CCDC85A LOC100129434 BCL11A VPS54 RAB1A ENSG00000289250 MXD1 PCBP1-AS1 VAX2 ENSG00000277764 OR7E91P AC007881.2
RTKN WBP1 HK2 HK2-DT MRPL19 GCFC2 AC005034.6 USP39 ST3GAL5 ENSG00000232504 MAL ENSG00000233850 ANKRD36C TMEM127 CIAO1 CNNM3 ENSG00000289135 ANKRD39 ANKRD36 ENSG00000270252 TSGA10 CHST10 CNOT11 ROSSALIND NPHP1
BCL2L11 ENSG00000235491 POLR2D RAB6C-AS1 ENSG00000232238 LYPD6 RBM43 STAM2 AC079790.2 GRB14 GALNT3 ATF2 MIR933 AC096649.1 HNRNPA3 AC079305.3 MIR4444-1 ENSG00000227241 DNAJC10 MFSD6 GLS NABP1 ENSG00000288900 CCDC150 ENSG00000282836
SATB2 SATB2-AS1 FTCDNL1 CASP8 CYP20A1 ENSG00000289294 NDUFS1 EEF1B2 LINC00607 PNKD WNT6 TUBA4A TUBA4B MOGAT1 SLC16A14 ENSG00000277986 ENSG00000237126 EFHD1 GPC1 MIR149 GPC1-AS1 PPP1R7 PASK NRSN2-AS1 SIRPA
AL117335.1 RNF24 FLRT3 RNU6-228P ZNF133 RIN2 AL121761.1 THBD PYGB HM13 KIF3B ENSG00000287850 DYNLRB1 ENSG00000242507 DSN1 MANBAL RALGAPB ARFGEF2 UBE2V1 ADNP MIMS2 PMEPA1 NKILA LAMA5 LOC105372738
ATP5PF GABPA LINC00189 SYNJ1 PAXBP1-AS1 MORC3 AP000692.2 HLCS HLCS-AS1 HMGN1 GET1 GET1-SH3BGR BACE2 MIR3197 MX1 WDR4 TSPEAR-AS1 BCL2L13 ATP6V1E1 TXNRD2 ARVCF TANGO2 SLC9A3P2 ENSG00000232603 MIF
GGTLC4P HSCB CHEK2 KREMEN1 NF2 RTCB MB CDC42EP1 ATF4 RPS19BP1 RANGAP1 TEF LINC00898 EPIC1 SCO2 IL17RC ENSG00000288550 ENSG00000287964 ATG7 SLC6A6 RPL15 NKIRAS1 ENSG00000288926 STT3B SLC25A38
AC104850.2 SACM1L ENSG00000230530 NDUFAF3 DALRD3 SEMA3F SEMA3F-AS1 IFRD2 TMEM115 PCBP4 GNL3 PBRM1 DCP1A ARF4 ENSG00000272146 KCTD6 AC116036.2 FAM107A FOXP1 AC105265.3 VGLL3 ZDHHC23 AC128687.2 ATOSBP1 LRRC58
BTNL12P SEMA5B ROPN1 ITGB5 SNX4 OSBPL11 MGLL ACAD9 ACAD9-DT RAB43 RYK FAIM ENSG00000288585 ENSG00000244171 PLSCR1 ZIC4 WWTR1 WWTR1-AS1 LOC101928105 P2RY13 SSR3 LEKR1 IL12A-AS1 GPR160 SKIL
MTHFD2P7 MAP6D1 AP2M1 CAMK2N2 ETV5 EIF4A2 ENSG00000289971 MB21D2 ACAP2 RN7SL73P FBXO45 WDR53 RNU6-821P SLC26A1 NSD2 HTT HTT-AS S100P ENSG00000279859 AFAP1 CPEB2 ZBED11 ENSG00000288606 ANAPC4 PCDH7
KLHL5 TMEM33 ENSG00000249771 ATP10D ENSG00000286294 SLAIN2 SGCB LNX1 TMPRSS11E AC021146.12 MTHFD2L AC093677.2 MRPL1 WDFY3 WDFY3-AS2 ARHGAP24 ABCG2 PPP3CA PPP3CA-DT ARHGEF38 ENSG00000250522 LOC105377366 PDE5A PRDM5 PLK4
LINC02615 RAB33B RAB33B-AS1 TMEM184C ENSG00000251298 FHIP1A-DT NPY5R FBXO8 CEP44 WWC2-AS1 ING2 ING2-DT ENSG00000283355 ENSG00000254233 CENPU ENSG00000289197 CEP72 CFAP90 DAP DAP-DT ENSG00000251062 TTC23L TTC23L-AS1 ANXA2R-AS1 PAIP1
TRIM23 TRAPPC13 SHLD3 PIK3R1 FCHO2 ENSG00000272081 ARSB XRCC4 TMEM167A RASA1 CCDC112 CMC1P2 LOC124900192 ENSG00000249494 SNX24 ENSG00000197536 SEPTIN8 PPP2CA MIR3661 ENSG00000270177 ENSG00000272772 XTBD1 SLC25A48-AS1 PURA PCDHGB9P
HMGXB3 TIGD6 NDST1 SYNPO CYFIP2 ENSG00000253653 AC008676.1 HMMR WWC1 LINC01366 ENSG00000288615 ENSG00000253966 RNF44 ZNF346 PRR7 PDLIM7 CANX MGAT1 ENSG00000280161 EEF1E1 LOC105374910 ENSG00000265818 RANBP9 ENSG00000271888 RNA5SP204
ENSG00000289368 BTN3A3 H2BC17 H2AC17 HCG15 TRIM26 GTF2H4 ENSG00000288473 VARS2 MICA ENSG00000288587 SNORA38 ENSG00000291302 C2 ZBTB12 TAP2 ENSG00000250264 B3GALT4 ITPR3 NUDT3 PACSIN1 ENSG00000273870 KCTD20 PXT1 CDKN1A
CCND3 GNMT ADGRF5 PKHD1 SACK1B FAM135A FAM135A-AS1 LINC00472 SLC17A5 ENSG00000111850 ENSG00000216378 CRYBG1 ZBTB24 ZBTB24-DT LINC02534 CALHM4 NCOA7 EPB41L2 LINC01013 STX7 ENSG00000279960 REPS1 STX11 RAB32 ENSG00000289851
ENSG00000236591 PLEKHG1 ESR1 ENSG00000288520 TFB1M SERAC1 GTF2H5 PHF10 LOC105375118 AC073957.1 GPR146 ENSG00000288792 AP5Z1 TNRC18 ENSG00000290091 AC006483.2 RAC1 C1GALT1 ICA1 ENSG00000229970 ENSG00000244239 CDCA7L HNRNPA2B1 HOXA-AS3 TAX1BP1
TAX1BP1-AS1 TRIL EEPD1 ENSG00000188185 RN7SL496P INHBA RABGEF1P1 ENSG00000291153 PMS2P4 AUTS2 CT66 NSUN5 CLDN4 DMTF1 DMTF1-AS1 ENSG00000273623 STEAP4 CFAP69 ENSG00000289836 FZD1 ANKIB1 KRIT1 ENSG00000285953 ENSG00000289027 GATAD1
PTCD1 CPSF4 ZKSCAN1 ZSCAN21 TRIP6 MIR6875 TRIM56 COL26A1 RPL13AP16 HBP1 LOC128031837 ENSG00000288640 FOXP2 TES RNU7-54P IRF5 LINC-PINT CYREN AC083862.3 TRIM24 SVOPL LUC7L2 AC083880.1 KDM7A KDM7A-DT
AC004918.4 TRPV6 AC245427.2 EPHA1-AS1 NOBOX EZH2 ZNF786 ABCF2 ABCF2-H2BK1 ENSG00000241456 RHEB RNF32-DT CLN8 KBTBD11-OT1 ENSG00000254367 DLC1 VPS37A CNOT7 SLC7A2 CSGALNACT1 ENSG00000253125 RHOBTB2 CHMP7 ENSG00000287185 MIR3622B
MIR3622A EXTL3 EXTL3-AS1 EIF4EBP1 TMEM68 NSMAF PDE7A ENSG00000272192 LACTB2 STAU2-AS1 GDAP1 AC103952.1 PEX2 ENSG00000288756 LOC124902076 SNX16 LINC02235 WWP1 CIBAR1-DT RBM12B RBM12B-DT RBM12B-AS1 TP53INP1 CFAP418 MATN2
ENSG00000229625 PABPC1 GRHL2 GRHL2-DT ENSG00000289048 UBR5 ENSG00000253923 SLC25A32 DCAF13 NUDCD1 ENY2 ZHX1 MYC CYRIB ENSG00000253720 ENSG00000289316 JRK AC108002.1 LY6E GLI4 ZNF250 ENSG00000223621 ENSG00000237274 DENND4C IFT74
PLAA RIGI APTX UBAP2 ENSG00000288949 FANCG ENSG00000288586 CREB3 MIR6853 GBA2 RGP1 CLTA ENSG00000125385 ZNG1E FRMD3-AS1 UBQLN1 UBQLN1-AS1 AGTPBP1 ENSG00000287750 PTCH1 ERCC6L2-AS1 ERCC6L2 HABP4 TEX10 SLC44A1
RAD23B ENSG00000289987 GNG10 GSN ZBTB26 PPP6C RALGPS1 NIBAN2 STXBP1 NAIF1 SH3GLB2 MIGA2 ABL1 LOC128092248 MED27 NTNG2 SETX RXRA MIR4669 KCNT1 UBAC1 AJM1 NRARP PLCXD1 SHROOM2
TMSB4X PHKA2 ENSG00000286724 SH3KBP1 AL807740.1 RPGR MID1IP1 AF241728.2 DDX3X CASK ENSG00000231566 SLC9A7 WAS TFE3 RPSAP62 SPIN3 DDX3P2 PCDH19 XKRX RNF128 UBE2A ELF4 ENSG00000225046 PABIR3 PABIR2
MOSPD1 HTATSF1 MAGEA11 MECP2 FLNA AC245140.3 EMD DNASE1L1 NADK GNB1 PRKCZ PRKCZ-DT MIR4251 AL008733.1 CHD5 ACOT7 ENSG00000232912 MIR34AHG LNCTAM34A CROCCP2 BX284668.6 ENSG00000290122 ALDH4A1 WNT4 ENSG00000285873
E2F2 STPG1 ENSG00000289452 ENSG00000290006 AL512408.1 SFN TMEM200B AL031602.2 ENSG00000279179 PSMB2 TRAPPC3 MIR6732 CDCA8 RHBDL2 AKIRIN1 ZMPSTE24 ENSG00000259943 AL139289.3 MMACHC CCDC163 RAD54L MOB3C FOXD2-AS1 AGBL4 RAB3B
KTI12 AL445685.1 ENSG00000285839 NDC1 AL357673.2 MRPL37 CYB5R5 LINC01767 TM2D1 CACHD1 AK4 LRRC40 SRSF11 PTGER3 ADGRL2 CTBS ENSG00000284882 BCL10 ENSG00000223653 CDC7 LPCAT2BP PALMD DBT ENSG00000230287 SLC30A7
STXBP3 GNAI3 ENSG00000290117 AL158847.1 AHCYL1 DENND2D ST7L BCAS2 IGSF3 VTCN1 WDR3 GDAP2 ZNF697 RNVU1-19 AC253572.2 RNVU1-15 RNVU1-14 AC245014.3 AC245014.1 NBPF20 POLR3C RNF115 ANKRD35 LIX1L-AS1 RBM8A
ENSG00000280778 ENSG00000289565 ENSG00000287978 RNVU1-22 PDE4DIP ENSG00000274265 APH1A C1orf54 ARNT PIP5K1A ZNF687 ZNF687-AS1 RFX5 RFX5-AS1 CGN S100A1 S100A13 SNAPIN SLC27A3 HAX1 PSMD8P1 GBA1 SCAMP3 ARHGEF2 SSR2
LOC105371729 SLC25A44 PMF1 PMF1-BGLAP AL365181.4 AL590666.1 ENSG00000274562 RPS23P10 SCYL3 FAM20B ENSG00000224620 AL078645.1 ENSG00000232212 NEK7 KISS1 RNA5SP74 RAB29 AC119673.1 SLC41A1 ENSG00000286619 LAMB3 BPNT2P1 AL356310.1 KCNK2 ENSG00000286231
SEPTIN7P13 ENSG00000291068 NVL RPL23AP15 URB2 TAF5L TTC13 ARV1 LOC105373170 LINC01348 RBM34 ENSG00000289114 LGALS8-AS1 TFB2M CNST CALML5 TASOR2 AL390294.1 ECHDC3 SEC61A2 SEPHS1 AL158211.3 KIAA1217 ENKUR GPR158
AL160291.1 BAMBI SVIL ZNF438 CREM FRMPD2 DKK1 PRKG1-AS1 CCDC6 RHOBTB1 LOC107984236 EGR2 KIFBP NPFFR1 AL391421.1 ZMIZ1 ZCCHC24 NUTM2B-AS1 NUTM2E LOC642361 PRXL2A TSPAN14 ENSG00000226659 CCSER2 SNCG
PCGF5 KAZALD1 KAZALD1-DT ARL3 SFXN2 ENSG00000166272 NT5C2 SMNDC1 FHIP2A SLC18A2 SLC18A2-AS1 DENND10 RGS10 BAG3 CUZD1 AL357127.1 AL157888.1 EDRF1 EDRF1-DT AL158835.2 STK32C LINC02870 CYP2E1 LOC124906938 AP006621.4
AC068580.1 ENSG00000250644 STIM1 STIM1-AS1 AC090587.2 SYT9-AS1 WEE1 CTR9 CALCB HTATIP2 PRMT3 PRDM11 CRY2 ENSG00000289990 ENSG00000255007 PTPRJ ENSG00000276637 STX3 TMEM109-DT FTH1 ENSG00000279491 EEF1G ENSG00000289562 BSCL2 TMEM179B
VEGFB AP001453.1 PPP1R14B PPP1R14B-AS1 ARL2 ARL2-SNX15 SYVN1 ENSG00000255200 POLA2 ENSG00000285816 AP000944.6 ENSG00000290057 ENSG00000289883 ENSG00000290061 RN7SL309P GAL3ST3 PACS1 ENSG00000254596 DPP3 ENSG00000255517 AP001885.2 POLD4 AP003419.2 PITPNM1 NDUFV1
NDUFV1-DT ALDH3B1 KMT5B C11orf24 LOC105369363 LRP5 IGHMBP2 MRPL21 ENSG00000260877 LTO1 ANO1 PPFIA1 ENSG00000289074 SHANK2 DHCR7-DT AP003498.2 ALG1L9P NUMA1 LRRC51 LRTOMT AP002892.2 ARAP1 ATG16L2 ENSG00000285693 FCHSD2
NEU3 THAP12 GVQW3 MYO7A USP35 KCTD21 PRCP PICALM HIKESHI ENSG00000288789 ENSG00000245552 RDX SIK2 CFAP68 FDXACB1 ENSG00000258529 BACE1 ARCN1 ENSG00000255239 BCL9L MIR4492 HYOU1 CBL C1QTNF5 ENSG00000263873
NECTIN1 ENSG00000254854 TRIM29 RPS4XP12 CHEK1 ENSG00000288907 ACRV1 PUS3 TIRAP B4GALNT3 NINJ2 NINJ2-AS1 WNK1 TULP3 TEAD4 AC005865.2 ENSG00000291189 ENSG00000236908 GAPDH AC092745.4 LINC00612 A2M-AS1 ENSG00000214826 CLEC7A STYK1
TAS2R13 BORCS5 LOH12CR2 MRPS35 ENSG00000256377 PTHLH ETFBKMT ALG10 PRICKLE1 SLC48A1 TMEM106C SENP1 CCNT1 PRKAG1 CERS5 DIP2B AC068987.3 ACVR1B PFDN5 ENSG00000288663 AAAS ATP5MC2 HOXC11 HOTAIR ENSG00000289854
CDK2 PMEL AC025162.1 STAT2 TIMELESS AC048341.2 ENSG00000243024 TBC1D30 LINC02389 HMGA2-AS1 TMBIM4 ENSG00000228144 RAB21 GLIPR1L1 AC121761.2 ENSG00000257191 MIR1252 ENSG00000257912 ENSG00000289949 RNY1P16 TDG ENSG00000288744 GLT8D2 HCFC2 CRY1
ABTB3 FICD LINC01498 ACACB MVK MMAB ENSG00000289311 OAS1 PLBD2 TBX3 KSR2 HSPB8 PRKAB1 PRKAB1-AS1 CABP1 CABP1-DT UNC119B MORN3 LINC02985 KMT5A GTF2H3 EIF2B1 CCDC92 LINC00939 LINC02826
SLC15A4 AC135388.1 AC137590.2 EP400P1 ZNF84 ZNF84-DT MPHOSPH8 ZMYM5 AL355001.2 GJB6 RPSAP54 SKA3 MRPL57 MICU2 LOC124903134 RPLP1P13 ATP12A LINC00543 LINC00365 HMGB1 AL627232.1 LHFPL6 ENSG00000288542 DGKH LINC00330
FNDC3A AL161421.1 RCBTB1 KPNA3 AL136301.1 ENSG00000275559 ENSG00000276089 RNASEH2B ENSG00000250299 ENSG00000273784 PCDH9 SLITRK6 GAPDHP22 PCCA ENSG00000274605 NAXD ING1 MCF2L PCID2 CUL4A ZNF219 HAUS4 MIR4707 AJUBA ENSG00000258457
ENSG00000259132 DHRS4 DHRS4-AS1 DHRS4L1 NRL PSME1 PRKD1 AP4S1 PPP2R3C PRORP ENSG00000258790 SLC25A21 SLC25A21-AS1 FBXO33 ENSG00000259155 NEMF RN7SL3 TRIM9 PSMC6 PSMA3 LINC00216 L3HYPDH PCNX4 PCNX4-DT SPTB
ENSG00000288779 EIF2S1 ENSG00000280073 SRSF5 MAP3K9 MAP3K9-DT HEATR4 ACOT4 ENSG00000288797 COQ6 FAM161B MLH3 ZC2HC1C LINC01629 SAMD15 AHSA1 VIPAS39 SPTLC2 ADCK1 AL049775.2 ENSG00000259053 TDP1 DGLUCY CATSPERB BTBD7
UNC79 MIR3173 VRK1 DEGS2 KLC1 AL583722.4 ADSS1 BTBD6 BRF1 IGHE ELK2AP IGHEP1 ATP10A TJP1 AC022613.2 WHAMMP4 ENSG00000289083 ENSG00000289397 FAN1 ENSG00000223509 LINC02256 NOP10 NUTM1 ACTG1P15 MEIS2
ENSG00000288808 ENSG00000259192 RMDN3 RPAP1 PLA2G4E PLA2G4D MFAP1 CTDSPL2 ENSG00000259595 TRIM69 SQOR LYSMD2 MAPK6-DT ENSG00000289025 MYO5A AC103740.2 AC103691.1 PARP16 MAP2K1 NR2E3 CLK3 FAM219B PRMT2IP IREB2 ARNT2
ARNT2-DT MESD TLNRD1 ENSG00000285974 ENSG00000289703 WHAMM ENSG00000254779 LOC105370947 ENSG00000291159 WDR73 LOC727751 AKAP13 MIR7706 DET1 ENSG00000173867 AEN AP3S2 ENSG00000272888 ENSG00000288872 RGMA NR2F2 NR2F2-AS1 HBA1 DECR2 RAB11FIP3
MCRIP2 TPSD1 UBE2I AC120498.9 MSRB1 E4F1 MIR3677 TBC1D24 SRRM2-AS1 PKMYT1 LINC00921 ENSG00000290183 ZNF263 NAA60 ENSG00000263212 GLIS2 VASN EMP2 CLEC16A ZC3H7A CPPED1 PARN NDE1 ARL6IP1 ENSG00000260342
THUMPD1 ERI2 AC012317.1 TNRC6A ATXN2L AC145285.6 KCTD13 ENSG00000247735 ALDOA AC093512.1 ZNF688 AC002310.2 ZNF785 AC093249.2 ENSG00000288983 VKORC1 ENSG00000255439 ARMC5 AC074050.3 SYNAGE FTO ENSG00000246898 FHOD1 PLEKHG4 AC027682.6
AC027682.4 ENKD1 C16orf86 PSKH1 SLC7A6OS PRMT7 DDX19B ENSG00000260537 IST1 AC099508.1 GABARAPL2 NUDT7 WWOX ENSG00000260479 LINC01229 MAFTRR CDYL2 CMC2 CENPN ENSG00000286221 AC092718.5 SDR42E1 ENSG00000260410 AC025280.2 ZDHHC7
CLMB MAP1LC3B JPH3 LOC124903750 BANP AC138512.1 ZFPM1 APRT SLC22A31 TUBB8P7 ENSG00000290739 SLC43A2 TLCD2 ENSG00000279040 PAFAH1B1 RAP1GAP2 ZZEF1 CYB5D2 PSMB6 PIMREG TVP23C TVP23C-CDRT4 ZNF624 AC098850.2 SMCR8
TOP3A TVP23B ENSG00000279825 AC007952.6 B9D1 AC124066.1 ENSG00000266527 LOC112267992 PROCA1 ABHD15 AC138207.4 NF1 MIR4733HG MIR4733 COPRS ENSG00000277511 ENSG00000267321 MIEN1 KRTAP1-3 KRTAP1-1 MLX TUBG1 RETREG3 PLEKHH3 BRCA1
NBR1 ENSG00000267002 ENSG00000279602 CD300LG RUNDC3A RNU6-453P ENSG00000267750 ARHGAP27 CRHR1 ENSG00000264589 MAPT-IT1 EFCAB13 KPNB1 KPNB1-DT ENSG00000263798 AC018521.2 MRPL27 EME1 AC005920.1 AC005920.3 TRIM25 AC015912.3 SCPEP1 ENSG00000279281 AC015845.2
ENSG00000280233 MPO SKA2 AC005972.3 ACE MAP3K3 ENSG00000265031 ENSG00000264093 SOX9 SOX9-AS1 SLC39A11 VCF1 MTNAP1 GALK1 WBP2 UBALD2 SRSF2 MIR636 SEC14L1 ENSG00000267432 SLC38A10 ASPSCR1 MIR6787 NARF NARF-AS2
YES1 AP000894.4 MYL12A AP005329.3 IGLJCOR18 VAPA IMPA2 PRELID3A LDLRAD4 RNU6-1021P MIB1 AC027449.1 RBBP8 AC090912.1 MIR4741 CABLES1 IMPACT AC007996.1 ENSG00000228835 MAPRE2 CELF4 LOC124904288 SLC14A1 CXXC1 ENSG00000265698
CNDP2 SLC66A2 HCN2 RNU6-993P FZR1 EEF2 ANKRD24 ENSG00000269680 PDE4A SMARCA4 KANK2 AC011472.3 ZNF844 ENSG00000196826 ZNF564 ZNF791 ZNF490 RNASEH2A EEF1DP1 LOC124904642 ADGRE2 CYP4F22 CYP4F8 AC093072.1 AP1M1
AC020911.3 SLC35E1 LOC105372295 BABAM1 ENSG00000269307 ANO8 ELL LPAR2 ZNF101 ZNF93 ZNF486 ZNF708 ENSG00000270518 ENSG00000279966 ZNF254 AC092279.1 UQCRFS1 UQCRFS1-DT CCNE1 CHST8 GRAMD1A FFAR2 KRTDAP TMEM147 TMEM147-AS1
PROSER3 ZNF383 ZNF781 PSMD8 MAP4K1 EIF3K FBXO17 AC011455.6 PRX SERTAD3 HNRNPUL1 TMEM91 TGFB1 B3GNT8 AC243960.3 ENSG00000289298 ERF TOMM40 ENSG00000267282 EML2-AS1 ENSG00000267395 SIX5 ZC3H4 INAFM1 NAPA
CYTH2 LOC105372430 PPP1R15A PPFIA3 PIH1D1 ALDH16A1 TBC1D17 ATF5 NUP62 KLK15 SPACA6 ENSG00000243680 AC011468.3 PPP2R1A ZNF320 ZNF761 MYADM MBOAT7 TSEN34 RDH13 KMT5C AC020922.4 SBK2 ZNF524 FIZ1
ZNF552 ZNF497 ENSG00000268230 ENSG00000269054 ZNF837 LINC01875 ENSG00000229550 LOC101929691 SDC1 RHOB ENSG00000290108 RPS25P3 HS1BP3 LDAH ITSN2 EFR3B ADGRF3 TMEM214 OST4 ZNF513 YPEL5 SPAST LTBP1 ENSG00000213594 ENSG00000271443
SRBD1 CRIPT PIGF ENSG00000273269 RTN4 EFEMP1 PAPOLG AC010733.2 B3GNT2 EHBP1-AS1 LGALSL ENSG00000223935 MEIS1 ANXA4 PCYOX1 TGFA DYSF SPR RAB11FIP5 AC010913.1 PRADC1 CCT7 FBXO41 DGUOK DGUOK-AS1
LOC102724497 USP21P2 RETSAT ELMOD3 MRPS5 ZNF892 ENSG00000289370 AC012307.1 STARD7 ENSG00000204685 NCAPH KANSL3 SEMA4C ANKRD36B AC079447.1 C2orf15 TXNDC9 EIF5B RFX8 ENSG00000234177 LIMS1 RANBP2 ACOXL MERTK SLC20A1
ENSG00000237753 ZNG1B ACTR3 TMEM177 EPB41L5 LINC02572 ENSG00000286957 R3HDM1 ZRANB3 AC068492.1 ARL6IP6 PRPF40A TANC1 ENSG00000226878 AC009495.3 ITGA6 AC078883.2 PDK1 ENSG00000225205 AC009478.1 SCHLAP1 ITPRID2 ENSG00000260742 PDE1A AC013439.2
PMS1 ORMDL1 AC005540.1 METTL21A PLEKHM3 ERBB4 BARD1 SNHG31 SMARCAL1 ENSG00000235042 AC073321.1 CTDSP1 MIR375 CFAP65-AS1 DNPEP-AS1 CHPF TMEM198 LOC105373888 ENSG00000231802 AC017104.6 COPS7B RAMP1 PER2 IFT54 ASB1
AC016999.1 MAB21L4 HDLBP SEPTIN2 FARP2 C20orf96 SOX12 TRIB3 FAM110A CDC25B ENSG00000274949 SMOX PRNP RASSF2 CDS2 TRMT6 MCM8 ENSG00000286235 BTBD3-AS1 BFSP1 RRBP1 DZANK1 POLR3F LINC03125 GGTLC1
NINL NANP ZNF337-AS1 DNMT3B PXMP4 RALY RALY-AS1 ENSG00000232406 TGIF2 TGIF2-RAB5IF SNHG17 FITM2 WFDC13 PLTP PCIF1 ZMYND8 ENSG00000289848 RNU6-563P ZNFX1 ZFAS1 SNORD12C ENSG00000274760 ENSG00000277830 ADNP-AS1 BCAS1
RAB22A ENSG00000291067 STX16 STX16-NPEPL1 ENSG00000215440 SYCP2 DNAJC5 UCKL1 PCMTD2 ANKRD30BP1 MIR548XHG HEMK2 GART SON ENSG00000230212 DOP1B ENSG00000214867 CLDN14-AS1 ENSG00000289221 PIGP VPS26C AP001412.1 PCP4 ENSG00000184012 C2CD2
PDXK KRTAP10-11 TSPEAR PTTG1IP ENSG00000289009 ENSG00000288885 MCM3AP YBEY DIP2A ENSG00000289421 ENSG00000289511 LZTR1 AC002470.1 ENSG00000284630 GGTLC2 AC244250.1 LOC124900476 SLC2A11 AP000350.5 CABIN1 SPECC1L ENSG00000215464 SPECC1L-ADORA2A HPS4 ZNRF3
ZNRF3-AS1 SF3A1 CCDC157 Z82244.1 AL022313.2 NCF4-AS1 JOSD1 SYNGR1 CENPM POLDIP3 ENSG00000231711 TTC38 TBC1D22A IL17REL KLHDC7B ARL8B OGG1 EMC3 ENSG00000180385 ENSG00000291224 PPARG MKRN2 HDAC11 HDAC11-AS1 CHCHD4
TMEM43 RBSN ENSG00000289750 UBE2E1 GPD1L ZNF621 TRAK1 HIGD1A ENSG00000280571 ENSG00000288703 ENSG00000206549 ENSG00000226074 ENSG00000284672 NBEAL2 CCDC51 TMA7 UQCRC1 IP6K1 RBM6 MIR5787 CACNA2D2 GLYCTK ERC2 DENND6A DENND6A-DT
SLMAP ARL6IP5 ENSG00000270562 ARL6 ADGRG7 SENP7 IFT57 ARHGAP31-AS1 FAM162A MIX23 WDR5B WDR5B-DT KALRN RAB7A DNAJC13 NPHP3 NPHP3-AS1 NPHP3-ACAD11 AMOTL2 ENSG00000288700 DZIP1L PCOLCE2 DIPK2A HLTF HLTF-AS1
TSC22D2 EIF2A MINDY4B MISO1 SLC33A1 ENSG00000284952 LOC105374174 ZBBX MECOM LINC00578 FXR1 SOX2 ENSG00000289435 PARL RPSAP31 ENSG00000283765 MAP3K13 SENP2 MCF2L2P1 LINC02048 ENSG00000229325 LOC107984010 TNK2 TFRC PCYT1A
DYNLT2B TM4SF19-AS1 ENSG00000272741 PIGX CEP19 SENP5 ENSG00000289446 AC024560.4 ZNF718 ENSG00000289983 IDUA TNIP2 NOP14 GRK4 ADRA2C LOC389199 SH3TC1 HS3ST1 ENSG00000287778 SLIT2 PSME2P4 ENSG00000180610 AC095057.2 NSUN7 RNA5SP160
PAICS PPAT HOPX CENPC BTC SCARB2 FAM47E FAM47E-STBD1 CCNG2 AC092542.1 PKD2 HERC6 HERC3 UBE2D3 ENSG00000246560 PLA2G12A PITX2 ZGRF1 LARP7 ANXA5 CCNA2 ANKRD50 MFSD8 ABHD18 PRMT9
AC080078.1 ENSG00000250980 ENSG00000279703 MSMO1 DDX60L AADAT EXOC3 ZDHHC11B LOC124906471 ICE1 ICE1-DT NSUN2 SRD5A1 ADCY2 RETREG1 LINC02103 GOLPH3 C5orf34 AC114956.1 AC008966.2 ARL15 ENSG00000288957 IL6ST IL6ST-DT RAB3C
DEPDC1B ENSG00000287434 CCDC125 MARVELD2 OCLN RNU6-724P MCCC2 TNPO1 ENSG00000251604 POC5 AGGF1 ENSG00000285000 ZFYVE16 ENSG00000289317 MBLAC2 AC009126.1 PAM DMXL1 HSD17B4 LMNB1 ISOC1 ENSG00000283782 FSTL4 RPS10P11 ENSG00000246323
BRD8 KIF20A GFRA3 AC008438.2 APBB3 SLC35A4 VTRNA1-1 ENSG00000292256 PCDHAC2 AC010223.1 TAF7 ENSG00000288095 FCHSD1 CAMK2A DCTN4 ANXA6 AC008641.1 GLRA1 FAXDC2 UBLCP1 ENSG00000288764 GABRA1 GABRG2 PANK3 RANBP17
ENSG00000250256 MIR4634 CPLX2 N4BP3 RMND5B PHYKPL HNRNPH1 MAPK9 MAPK9-DT LINC00847 HEIH AC008443.9 GMDS GMDS-DT FAM50B PPP1R3G AL031123.2 AL139095.5 RIOK1 CAGE1 BLOC1S5 BLOC1S5-TXNDC5 PHACTR1 JARID2-AS1 NHLRC1
SOX4 H2BC8 H2AC8 LOC105374988 H2BC12 MIR3143 H2AC12 ZNF391 ZNF184 AL021918.5 ENSG00000270666 H4C12 H2AC15 H2BC15 ZSCAN31 TRIM27 AL645939.4 AL645939.5 RNF39 LINC02569 ATAT1 C6orf136 DDR1 SFTA2 PSORS1C2
PSORS1C1 ENSG00000229836 DDX39B DDX39B-AS1 ABHD16A VARS1 NEU1 HLA-DRB6 TAP1 PSMB9 BRD2 SLC39A7 RXRB VPS52 RPS18 RGL2 ENSG00000289100 PHF1 ENSG00000204188 RN7SL26P SMIM29 SMIM29-AS1 ZNF76 FANCE RPL10A
DINOL MTCH1 CMTR1 TAF8 ZNF318 ENSG00000287055 TJAP1 ENPP5 TNFRSF21 CD2AP ENSG00000270761 MIR133B GCLC LRRC1-DT ENSG00000276576 EEF1A1 COL12A1 MYO6 DOP1A FAXC CCNC SNX3 ENSG00000286562 LINC02518 RFX6
DCBLD1 TRDN ARHGAP18 CCN2 PDE7B MAP7 MAP7-AS1 PEX7 PHACTR2 KATNA1 RAET1L ENSG00000220347 MRPL18 TCP1 AL139393.2 ENSG00000112541 TBP PDGFA GET4 INTS1 LOC105375303 EIF3B TTYH3 AC072054.1 AC092428.1
RADIL FBXL18 ACTB AIMP2 PMS2 EIF2AK1 FAM220A SMIM10L3 KDELR2 AGR2 SNX13 ENSG00000279048 HYCC1 ENSG00000289109 HOXA1 HOTAIRM1 ENSG00000276528 HIBADH RP9P DPY19L1 ENSG00000287249 ELMO1 ENSG00000290065 TNS3 COBL
VSTM2A ZNF713 ENSG00000249773 ENSG00000234716 ENSG00000227910 ENSG00000287588 BNIP3P11 ENSG00000239985 CCT6A3P ENSG00000282381 VKORC1L1 ENSG00000224365 ASL KCTD7 ENSG00000284461 AC211433.2 GTF2I PMS2P3 UPK3B SRI CDK14 AC002456.1 AC000065.1 CDK6 SDHAF3
CCZ1P-OR7E38P TECPR1 ZSCAN25 GJC3 AC004522.3 PCOLCE-AS1 IFT22 PRKRIP1 ORC5 EFCAB10 SYPL1 FEZF1-AS1 AC073323.1 ENSG00000224897 METTL2B TSPAN33 TMEM209 SSMEM1 CREB3L2 TMEM213 FMC1 FMC1-LUC7L2 PARP12 BRAF TPK1
CUL1 ZNF398 ZNF425 RN7SL521P ZNF212 LOC155060 ENSG00000244560 ZNF767P LINC01003 PAXIP1 PAXIP1-DT LMBR1 LOC105375610 DEFB4A CTSB AC124069.1 ATP6V1B2 C8orf58 CEBPD TGS1 CLVS1 AC084082.1 ENSG00000245910 PPP1R42 RDH10
RPL7 IL7 ENSG00000285744 HEY1 LINC01607 RPS5P5 OSGIN2 RNU6-925P LOC105375635 CIBAR1 TMEM67 CPQ RPL19P14 COX6C AC105328.1 ANKRD46 RPS20P23 RRM2B ENSG00000246263 KLF10 AZIN1 ENSG00000253320 ENSG00000289653 FZD6 LOC105369147
RIMS2 EIF3E EIF3H UTP23 MAL2 FAM91A1 TMEM65 TYW2 TRIB1 SLA DENND3-AS1 PTP4A3 ASTILCS TSNARE1 AP006547.1 ZNF696 ENSG00000272172 MAFA ENSG00000255050 NAPRT AC067930.1 ENSG00000279605 TIGD5 ENSG00000181135 AC105219.2
SACK1H IQANK1 MIR4664 MIR937 SCRIB GPAA1 MAF1 HGH1 BOP1 DGAT1 SLC52A2 FBXL6 ZNF251 RPL8 MIR6850 ZNG1A DOCK8 DOCK8-AS1 UHRF2 ACER2 AL391834.3 FOCAD FOCAD-AS1 KLHL9 DNAJA1
NOL6 MYORG GALT ENSG00000258728 TLN1 SHB FRG1HP ZFAND5 ENSG00000288865 PSAT1 KIF27 LOC105376127 CTSL CDK20 GADD45G LINC01508 IARS1 ANKRD19P LOC101929748 ENSG00000288271 FGD3 NINJ1 FBP1 ENSG00000158169 AL161729.1
SLC71A3P AL590705.1 ENSG00000254483 SUGT1P4-STRA6LP TMOD1 TSTD2 NCBP1 XPA INIP HDHD3 WHRN LINC00474 PHF19 TRAF1 AL513122.2 HSPA5 HSPA5-DT FPGS EEIG1 SET PKN3 FNBP1 FIBCD1 AIF1L WDR5
ENSG00000273249 LOC124902301 PPP1R26 LOC102723971 INPP5E SNHG7 FBXW5 LRRC26 MIR3621 TMEM203 NDOR1 PPP2R3B AL732314.6 OFD1 ACE2 ACE2-DT ZRSR2 USP9X PLP2 IQSEC2 MPV17L2P1 SMC1A RIBC1 MAGED2 BMI1P1
STARD8 JPX ENSG00000274430 ENSG00000276784 ENSG00000179031 TIMM8A TCEAL3 NRK ALG13 ZDHHC9 RNA5SP514 ENSG00000235190 HS6ST2 HPRT1 ZNF185 NAA10 SLC10A3 FAM3A EEF1A1P31 LINC01409 ENSG00000291215 LINC02593 SAMD11 PLEKHN1 LINC01342
ARHGEF16 NOL9 TAS1R1 ENSG00000227634 GPR157 DHRS3 ENSG00000288927 ENSG00000237301 LINC02783 RCC2-AS1 RNF186 RNF186-AS1 ZBTB40 GALE AL445648.1 SYF2 AL031432.4 RSRP1 DHDDS HMGN2 PIGV ENSG00000228943 AL353622.2 YTHDF2 LAPTM5
TINAGL1 ENSG00000229167 PEF1 ENSG00000235790 AC114488.3 AL354919.2 TSSK3 FAM229A AC114489.1 S100PBP YARS1 TRIM62 LOC100422287 C1orf216 CLSPN MAP7D1 ZC3H12A LITATS1 RRAGC RRAGC-DT ENSG00000235549 EXO5 ENSG00000238287 ENSG00000204060 CFAP144
RNA5SP46 TMEM125 SLC6A9 DMAP1 SNORD38A SNORD38B NASP ENSG00000289407 LRRC41 UQCRH ENSG00000290102 IFT25 ENSG00000233203 ENSG00000116652 ROR1-AS1 JAK1 SLC35D1 ENSG00000238139 MIR7156 ENSG00000233008 PRKACB SAMD13 SSX2IP MCOLN2 DDAH1
CCN1 GBP4 AC099063.4 GBP6 ENSG00000224093 DNTTIP2 GCLM TLCD4 DPYD CDC14A PRMT6 GPSM2 GSTM3 ENSG00000228420 LAMTOR5 LAMTOR5-AS1 CEPT1 DRAM2 INKA2 INKA2-AS1 DDX20 LOC101928718 WNT2B RHOC ENSG00000225650
DENND2C ATP1A1 ENSG00000233586 AC246785.3 ENSG00000290121 MIR6736 PIAS3 ENSG00000244619 PRKAB2 ENSG00000180867 AC242426.2 LOC391092 RNVU1-2 MIR6077 RNVU1-27 H2BC18 RPRD2 ADAMTSL4 MIR4257 PSMD4 PI4KB AL391069.3 AL450992.2 CCDST INTS3
TDRD10 SHE PYGO2 ENSG00000271380 SHC1 ENSG00000273088 ENSG00000203761 LAMTOR2 MEX3A ENSG00000289593 ENSG00000272068 CRABP2 HDGF AL590666.5 ENSG00000227295 TAGLN2 IGSF8 SDHC AL596325.2 MGST3 ENSG00000224358 Z99943.1 ENSG00000250762 SFT2D2 FIRRM
METTL18 GORAB GORAB-AS1 DARS2 CENPL ZBTB37 GAS5 RABGAP1L RABGAP1L-DT RASAL2 TOR3A ENSG00000227141 OVAAL RNF2 RO60 UCHL5 B3GALT2 LOC105371672 DENND1B LHX9 LINC00862 IGFN1 NAV1 ETNK2 ERLNC1
PPP1R15B ENSG00000288934 RBBP5 DSTYK CDK18 MAPKAPK2 CD34 PLXNA2 TRAF3IP3 C1orf115 TP53BP2 ENSG00000288999 EPHX1 LIN9 GUK1 GJC2 H2AC25 H2BC26 SPRTN EGLN1 PCNX2 ENSG00000251508 AL360006.1 AL122008.1 AL161640.1
AL160408.4 ENSG00000233018 ARID4B GGPS1 NID1 CEP170 ADSS2 SCCPDH ENSG00000289994 ENSG00000229672 KLF6 AL732437.1 ENSG00000242147 PFKFB3-AS1 LINC00707 ENSG00000285988 ENSG00000238266 LINC00706 ENSG00000285845 GATA3-AS1 ENSG00000235410 FAM107B MEIG1 ENSG00000277563 AL356113.1
ABI1 LOC124902403 RN7SL63P ZNF248 ENSG00000236514 BMS1 ZNF485 CAP1P2 DEPP1 ZFAND4 GPRIN2 ENSG00000254929 MAPK8 ENSG00000248682 LRRTM3 VPS26A LRRC20 LOC105378353 C10orf105 DNAJB12 DNAJC9 DNAJC9-AS1 USP54 VCL AC063962.1
SFTPD AC069540.2 ENSG00000272734 AL157893.2 NUTM2A-AS1 LINC00863 KLLN MLDHR RNLS ENSG00000289952 AL157394.3 HELLS ZNF518A AC021037.1 PI4K2A AL139241.1 SLC25A28 ENSG00000260475 OLMALINC ENSG00000289301 LZTS2 FBXW4 AC010789.2 ARMH3 PPRC1
ACTR1A ITPRIP ABLIM1 LINC00867 ATE1 ENSG00000226864 TACC2 AC063960.2 IKZF5 ACADSB BUB3 ENSG00000288757 CHST15 OAT ENSG00000235010 ENSG00000226900 TUBGCP2 ZNF511 ZNF511-PRAP1 PAOX ENSG00000254536 BET1L RIC8A MIR6743 IFITM1
B4GALNT4 TALDO1 SNORA52 SLC67A1 PGAP2 MIR4687 TRIM5 TRIM22 AC091053.1 DENND2B ENSG00000255159 TMEM9B ENSG00000254860 ENSG00000289518 AC124276.1 MIR6124 TEAD1 FAR1 ENSG00000254791 PSMA1 ENSG00000256206 AC087379.2 PIK3C2A ENSG00000256464 ZDHHC13
NAV2 ENSG00000270607 FANCF BBOX1 BDNF HIPK3 CD44 CD44-DT PAMR1 CD82 CKAP5 LRP4-AS1 ARFGAP2 NR1H3 ACP2 PSMC3 PTPMT1 PRG3 ENSG00000289621 TMEM138 CYB561A3 FADS2 FADS1 MIR1908 FADS3
SCGB1D2 MTA2 ROM1 EML3 GANAB SNORA57 CSKMT ENSG00000255432 C11orf98 WDR74 RNU2-2 ATL3 OTUB1 TRPT1 NUDT22 CATSPERZ MEN1 EHD1 SAC3D1 ZNHIT2 AP003068.3 LOC105369344 FRMD8 MAP3K11 DRAP1
C11orf68 SART1 AP006287.2 BRMS1 RBM4B CDK2AP2 ENSG00000289343 GSTP1 UNC93B1 CHKA ENSG00000255236 TESMIN MYEOV CCND1 LINC01537 ENSG00000256347 ARHGEF17 PLEKHB1 AP001372.1 RNF169 SPCS2 XRRA1 RNU7-59P AQP11 ANKRD42
ANKRD42-DT CCDC90B ENSG00000255234 CCDC89 TMEM135 NOX4 SLC36A4 AMOTL1 RNA5SP346 ARHGAP42 YAP1-DT ENSG00000256035 ALKBH8 NPAT ATM LOC102723966 AP002008.1 DIXDC1 LINC02762 RBM7 C11orf71 ENSG00000255663 CADM1 CEP164 AP000892.1
MPZL3 HSPA8 AP000926.2 GRAMD1B FYRD1 SLC37A2 STT3A ENSG00000149557 LINC02098 ETS1-AS1 KCNJ1 KCNJ5 ENSG00000240121 ENSG00000289223 ZBTB44-DT ZBTB44 NCAPD3 SLC6A13 RAD52 ERC1 AC004803.1 CCND2 ENSG00000285901 NTF3 CHD4
ENSG00000111671 RPL13P5 PTPN6 C1S FOXJ2 RNU6-700P CD69 ENSG00000255958 ENSG00000256155 YBX3 HTR7P1 LINC01559 PLBD1-AS1 ETNK1 ETNK1-DT SOX5 ITPR2 DDX11 DDX11-AS1 BICD1 BICD1-AS1 CPNE8 SLC2A13 ENSG00000260943 LOC124902923
HDAC7 VDR AC121338.2 ENSG00000269514 FKBP11 DDN TROAP TMBIM6 NCKAP5L BCDIN3D-AS1 RACGAP1 LARP4 SMAGP SLC4A8 GALNT6 KRT5 KRT78 TNS2-AS1 SP1 ATF7 ATF7-NPFF MUCL1 BLOC1S1 ENSG00000258311 SUOX
ZC3H10 COQ10A TSFM SLC16A7 RXYLT1 RASSF3-AS1 LEMD3 LOC124902953 ENSG00000255866 HELB CPM YEATS4 RAB3IP KCNMB4 TBC1D15 RNU6-1012P CAPS2 AC078820.1 RN7SL734P OSBPL8 ENSG00000257526 CSRP2 AC124784.1 E2F7 AC010201.1
LOC105369908 SOCS2 SOCS2-AS1 CRADD LINC02410 CFAP54 MIR1251 LINC02453 SCYL2 DEPDC4 CHPT1 AC010205.1 LINC02401 NUAK1 SART3 ANKRD13A ENSG00000280426 ATP2A2 VPS29 RAD9B ENSG00000278993 VHRT MIR4472-2 LINC00173 FBXO21
AC002563.1 CIT GCN1 KDM2B TMEM120B CLIP1 HCAR3 HCAR1 DENR AC079949.6 RAN MMP17 ENSG00000279283 AC131212.1 PXMP2 POLE ENSG00000256632 CHFR ENSG00000236617 ZMYM2 IFT88 LOC105370103 ENSG00000234685 ENSG00000262619 LINC00572
KATNAL1 LINC00426 FRY ENSG00000234535 RFC3 NDE1P2 UFM1 LINC00571 ENSG00000279025 COG6 FOXO1 SLC25A15 AL359706.1 COG3 LCP1 SUCLA2 SUCLA2-AS1 RB1 RB1-DT INTS6 INTS6-AS1 DIAPH3 KLF12 TBC1D4 UCHL3
ENSG00000261553 SCEL ENSG00000289878 HS6ST3 MBNL2 DOCK9 GPR183 ITGBL1 ARGLU1 ENSG00000272274 ARHGEF7 AL353704.1 F7 ENSG00000233613 LINC00454 LINC00452 CHAMP1 TEP1 TRDJ1 TRDD3 ENSG00000259003 ENSG00000259054 RBM23 ENSG00000237054 BCL2L2
SLC22A17 PCK2 DCAF11 FITM1 CHMP4A ENSG00000254692 SDR39U1 ENSG00000258744 COCH STRN3 AL352984.1 RNU6-8 EAPP ENSG00000151327 MIR4503 TTC6 MIA2 MIA2-AS1 PRPF39 PRPF39-DT SNORD127 KLHDC2 RN7SKP193 SOS2 SAMD4A
SOCS4 WDHD1 DLGAP5 JKAMP ENSG00000258411 ESR2 MTHFD1 ENSG00000234911 ENSG00000289290 MAX ATP6V1D TMEM229B ARG2 ENSG00000258466 ENSG00000258623 LOC107984709 RGS6 ZFYVE1 PSEN1 PNMA1 MIR4505 YLPM1 AF111167.1 ENSG00000289340 VASH1
ENSG00000258569 TMEM63C SNW1 SLIRP-OT1 ENSG00000258829 CEP128 ZC3H14 RPS6KA5 ENSG00000258446 LYSET MOAP1 ENSG00000259066 GSC ENSG00000285205 C14orf132 ENSG00000258691 AK7 SLC25A29 ZNF839 ANKRD9 TRAF3 EXOC3L4 TNFAIP2 ENSG00000259717 ENSG00000289917
